Swyer syndrome
Homo sapiens, Enrichr library Rare Diseases AutoRIF ARCHS4 Predictions

Set type: genes associated with a disease
Resource: https://amp.pharm.mssm.edu/geneshot/

Genes (200):
A2M, ABL1, ACIN1, ACSS3, ADIPOR2, AGT, AHSG, AKT1, ALB, ALDH3A2, ALDH4A1, AMBP, ANKRD52, ANO6, AOX1, AP3D1, APH1A, APOH, ARFGEF2, ARHGAP35, ARHGEF11, ASGR2, ASXL1, ATRN, ATXN2L,
ATXN7L3, BAG6, BLTP2, C3, C4A, C4B, C5, CABIN1, CARM1, CCAR2, CDC42BPB, CERS2, CFI, CHD4, CIC, CLUH, CMTR1, CNOT1, COL18A1, CPSF7, CTNND1, DAG1, DDB1, DDX17, DDX42,
DHCR24, DHX38, DIDO1, DLST, DNM2, DVL3, EEF2, EIF3B, EIF4G1, EP400, EPB41L2, EPHX1, ERF, F11, F2, FAM168B, FBXL19, FGFR4, FGL1, FOXO4, FTCD, FUBP3, FUS, GANAB, GATAD2A,
GCN1, GLUD1, GPR107, GTF2I, GTF3C1, H6PD, HCFC1, HDGF, HDLBP, HECTD1, HIRA, HNRNPL, HNRNPU, HNRNPUL1, HS2ST1, HS6ST1, HTT, HUWE1, IGF2R, ILF3, ILRUN, INCENP, INHA, INPPL1, INTS1,
ISY1-RAB43, ITIH2, ITIH3, KDM3B, KDM5C, KHNYN, KHSRP, LAMB2, LMNB1, LONP1, LRP5, LSS, MCM3AP, MINK1, MLEC, MOGS, MST1, MST1P2, MTOR, NACC1, NDST1, NEURL4, NFE2L1, NID1, NOMO1,
NOMO2, NOP9, NR5A1, NUCB1, NUMA1, OBSL1, PACSIN2, PAH, PBX2, PCYT2, PHRF1, PLCG1, POLR2A, POM121, POR, PPP6R2, PRKCSH, PROC, PRPF8, PRRC2A, PRRC2B, PTBP1, PTPN23, RAD23B, RP11-958N24.1,
RRBP1, RUSF1, SBF1, SCAP, SCARB1, SEC16A, SEMA4G, SEPTIN9, SERPINA5, SERPIND1, SERPINF1, SERPINF2, SETD1A, SLC12A4, SLC23A2, SLC39A14, SLC39A7, SLC4A2, SMARCD1, SMG5, SNRNP200, SPTBN1, SRCAP, SREBF2, SRRM2,
STRN, STRN4, SULT2A1, SUPT6H, TAF15, TAOK2, TJP2, TM9SF4, TMEM63B, TRIM28, TRIP12, TRRAP, U2AF2, UBP1, UBR4, UBTF, UGT2B10, UPF1, USP19, WNK1, XAB2, ZC3H7B, ZDHHC5, ZNF592, ZSWIM8
